Organism: Rattus norvegicus
Source: Gene Ontology annotations
Aspect: biological process
Evidence codes: IEA electronic annotation; ISO sequence orthology

Genes annotated directly (1):
- Taf7 (TATA-box binding protein associated factor 7): involved in, IEA; ISO

GO term: negative regulation of MHC class I biosynthetic process
Any process that stops, prevents, or reduces the frequency, rate or extent of the chemical reactions and pathways resulting in the formation of MHC class I.
Identifier: GO:0045344
Synonyms: down regulation of MHC class I biosynthetic process; down-regulation of MHC class I biosynthetic process; downregulation of MHC class I biosynthetic process; negative regulation of major histocompatibility complex class I biosynthesis; negative regulation of major histocompatibility complex class I biosynthetic process; negative regulation of MHC class I anabolism
Parent terms: is a negative regulation of macromolecule biosynthetic process; is a regulation of MHC class I biosynthetic process
Regulates: negatively regulates MHC class I biosynthetic process
